Disease: Familial Infantile Convulsions and Paroxysmal Choreoathetosis
Species: Rattus norvegicus
Database: Rat Genome Database disease ontology annotations
Identifier: DOID:9007283
Synonyms: CONVULSIONS, FAMILIAL INFANTILE, WITH PAROXYSMAL CHOREOATHETOSIS; ICCA; ICCA syndrome; INFANTILE CONVULSIONS AND CHOREOATHETOSIS; PAROXYSMAL KINESIGENIC DYSKINESIA WITH INFANTILE CONVULSIONS; PKD/IC
Parent terms: is a benign familial infantile epilepsy; is a visual epilepsy; is a Dyskinesias
Evidence codes: ISO sequence orthology

Genes annotated directly (1):
- Prrt2 (proline-rich transmembrane protein 2): ISO from CTD; ISO from OMIM; ISO from ClinVar PMID:11179027
